RORA (RAR related orphan receptor A)
Homo sapiens, ChEA3 tissue library, prostate

Content: genes co-expressed with the factor in samples of this tissue

Co-expressed genes (300):
CARINH, SMG1, CFLAR, NPIPB4, N4BP2L2, REV3L, ZBTB20, ARID1B, LPP, TCF4, REL, PREX2, RP11-9J18.1, PLEKHA5, PBX1, MYO9A, NHSL2, PIEZO2, ABCA6, DIP2C-AS1, SMAD2, PPP1R12B, PGR, ATXN3, MBD5,
GPATCH2L, RP11-437B10.1, NOTCH2NLA, SMG1P1, AC073333.1, ARL17B, INO80D, AGO3, TVP23C, MPV17L, LRRTM2, ZNF483, CLEC2D, ITGA1, HOOK3, HLA-DQA1, SHPRH, PHC3, INTS6, LRRC37A3, MACF1, DMD, MDM4, ATXN1, RBMS3,
ABCA5, ZEB2, ACOT11, BAZ2B, MAML2, ZNF562, AC092881.1, POU5F2, RUFY3, SYTL4, TSHZ2, AKAP13, AC009060.1, PLA2R1, CSPG4P12, RP11-347C12.1, SMG1P7, SLC2A3, SYNE1, RASGEF1B, LRCH1, NKTR, RUNX1T1, B4GALNT2, TET2,
ARIH1, ZNF493, CHD9, AL136097.1, GOLGA8N, ZNF333, AKR1B15, ALPK1, ANKRD44, GPM6B, ABCA8, FBXL20, CATSPER2, ERVW-1, KMT2A, BBIP1, PCSK7, STARD9, NEDD4, TAS2R30, ZNF280D, SMG1P3, EFCAB13, CHD2, ABI2,
GOLGA2P5, NOPCHAP1, RP11-274B21.1, ABCA9, FAM241A, RGPD5, HELB, MAGI2, ZNF891, SETBP1, MED28, AOPEP, SECISBP2, ANKRD36, PAPPA, MEIS1, WTIP, TIAM2, KLF8, RNF152, LRP2BP, DDHD1, RP11-226E21.4, ZNF26, ZNF814,
CCDC125, BNC2, ANKLE1, MTMR10, MPDZ, RGPD6, ADAM28, KLRD1, LRCH3, SCN7A, VPS13C, MRTFB, FARP1, AMN1, FGF13, LHFPL5, SYNPO2, LDLRAD4, TIGD1, HLA-L, ZEB1, LRRN3, PARP8, ATXN7, ZNF224,
SLC8A1, PDE5A, KIAA0825, UBAP1L, APOL4, PDE6A, RP11-33B1.1, IGF1, CACNB2, ZFP14, KANSL1, GPR183, FOXO1, OLA1P3, SBF2, TAB3, SPATA6L, CDKL5, DDX17, TEX9, GTF2IRD2, SPATA31G1, ZNF37BP, FRMD4A, EFHC1,
ATF7IP, RBM47, CLN5, VMP1, ARMCX4, TNRC6B, SORBS1, ZNF587B, CNKSR3, BLTP1, GK5, CYB5R4, SLFN12L, ZNF571, SYNE2, GPRIN3, MLYCD, TCAF2, KYNU, ASH1L, ZNF292, CLMN, SLMAP, CC2D2A, ZNF277,
C12orf76, CREBRF, CD302, RP11-124L9.2, FSIP2, BCL2, ODF2L, ASPA, ZNF506, TACC1, STAG3, KANSL1L, TTBK2, ENOSF1, CPED1, AHI1, SMAD4, WSB1, THADA, GPRASP1, POC1B, NBEA, PEAK1, ATP9B, POLR2J3,
HSPD1P11, ITK, ZNF354B, DDX3P1, ZNF445, ZSCAN30, SLC22A5, RIMKLB, CA5B, CARD8, TRIM13, RP11-188C12.2, SHROOM4, RPAP2, MAPK10, PARP11, SPDYA, GCC2, INSYN2A, CCDC122, APOL6, SORBS2, ACSM2A, CACNB4, AAK1,
ATM, RYR3, LINC02898, SLF2, PTCHD1, GSG1, ZNF470, ICA1L, WDR27, AL023806.1, NPHP3, ZNF37A, MACROD2, TPH2, RP11-10O17.1, FRK, MFSD1P1, SPDYE16, NFIA, ETF1P2, DYNAP, EXOSC6, BMS1P1, WDPCP, ARL10,
ZNF331, KRABD5, MYORG, USP34, HIPK3, UBN2, XAF1, YAF2, UACA, PARD3B, TRIM38, KALRN, ZMAT1, ALG11, PRSS48, NBPF9, CPLANE1, LRP6, TSSC2, SMARCA2, KLHL6, PLAGL1, FAM47E, COL4A3, GPR18
